Increased Urine Microalbumin Level (MP:0002959)
Mus musculus, Enrichr library KOMP2 Mouse Phenotypes 2022

Set type: genes associated with a phenotype
Resource: https://www.mousephenotype.org/

Genes (12):
- Agpat1 (1-acylglycerol-3-phosphate O-acyltransferase 1)
- Gramd1c (GRAM domain containing 1C)
- Klk14 (kallikrein related-peptidase 14)
- Lcn2 (lipocalin 2)
- Nek7 (NIMA (never in mitosis gene a)-related expressed kinase 7)
- Poc1a (POC1 centriolar protein A)
- Scamp5 (secretory carrier membrane protein 5)
- Stk36 (serine/threonine kinase 36)
- Syce1 (synaptonemal complex central element protein 1)
- Tpcn1 (two pore channel 1)
- Vezt (vezatin, adherens junctions transmembrane protein)
- Vsig4 (V-set and immunoglobulin domain containing 4)
